adductor mandibulae
Danio rerio, Alliance of Genome Resources curated wild-type expression

Is a mandibular muscle that forms along the palatoquadrates and inserts on Meckel's cartilages and functions in jaw closing.

Identifier: ZFA:0007049
Synonyms: dorsal adductor mandibulae
Parent terms: is a mandibular muscle
Aspect: zebrafish anatomy

Genes expressed here (22):
- smyhc1 (slow myosin heavy chain 1): (Larval:Day 4, RNA in situ) PMID:18480160
- sema3aa (sema domain, immunoglobulin domain (Ig), short basic domain, secreted, (semaphorin) 3Aa): (Hatching:Long-pec, RNA in situ) PMID:17699608
- ttn.2 (titin, tandem duplicate 2): (Larval:Protruding-mouth, RNA in situ) PMID:12397114
- tnni2a.4 (troponin I type 2a (skeletal, fast), tandem duplicate 4): (Larval:Day 4, RNA in situ) PMID:19602390; (Larval:Protruding-mouth, RNA in situ) PMID:19602390
- apobec2a (apolipoprotein B mRNA editing enzyme catalytic subunit 2a): (Hatching:Long-pec, RNA in situ) PMID:20440001
- pdlim7 (PDZ and LIM domain 7): (Hatching:Long-pec, RNA in situ) PMID:17937393
- myog (myogenin): (Hatching:Long-pec, RNA in situ) PMID:19409884
- smyhc2 (slow myosin heavy chain 2): (Larval:Day 4, RNA in situ) PMID:18480160; (Larval:Protruding-mouth, RNA in situ) PMID:33958316; 1 more
- myf5 (myogenic factor 5): (Larval:Protruding-mouth, RNA in situ) PMID:19409884
- scxa (scleraxis bHLH transcription factor a): (Larval:Protruding-mouth, RNA in situ) PMID:31100023
- myod1 (myogenic differentiation 1): (Larval:Protruding-mouth, RNA in situ) PMID:26042028; (Hatching:Long-pec, RNA in situ) PMID:19409884
- thbs4b (thrombospondin 4b): (Larval:Protruding-mouth, immunohistochemistry) PMID:24941943
- pdlim5a (PDZ and LIM domain 5a): (Hatching:Long-pec, RNA in situ) PMID:17937393
- msc (musculin (activated B-cell factor-1)): (Larval:Protruding-mouth, RNA in situ) PMID:21347725
- tnni4b.2 (troponin I4b, tandem duplicate 2): (Larval:Day 4, RNA in situ) PMID:19602390; (Larval:Protruding-mouth, RNA in situ) PMID:19602390
- actn3b (actinin alpha 3b): (Larval:Day 4, RNA in situ) PMID:19842183
- scxb (scleraxis bHLH transcription factor b): (Larval:Protruding-mouth, RNA in situ) PMID:31100023
- hspb1 (heat shock protein family B (small) member 1): (Hatching:Long-pec, immunohistochemistry) PMID:23313812; (Larval:Day 4, immunohistochemistry) PMID:23313812; 1 more
- six1b (SIX homeobox 1b): (Larval:Protruding-mouth, RNA in situ) PMID:19409884
- pdlim3b (PDZ and LIM domain 3b): (Hatching:Long-pec, RNA in situ) PMID:17045553
- hhip (hedgehog interacting protein): (Hatching:Long-pec, RNA in situ) PMID:16765934
- limk2 (LIM domain kinase 2): (Hatching:Long-pec, RNA in situ) PMID:17300993
